Organism: Gallus gallus
Source: Gene Ontology annotations
Aspect: biological process
Evidence codes: IEA electronic annotation

Genes annotated directly (2):
- SFRP1 (secreted frizzled related protein 1): involved in, IEA
- SFRP2 (secreted frizzled related protein 2): involved in, IEA

GO term: regulation of midbrain dopaminergic neuron differentiation
Any process that modulates the frequency, rate or extent of midbrain dopaminergic neuron differentiation.
Identifier: GO:1904956
Synonyms: regulation of DA neurogenesis from midbrain floor plate; regulation of mDA neuron differentiation; regulation of midbrain DA neurogenesis; regulation of midbrain dopaminergic neuron production
Parent terms: is a regulation of dopaminergic neuron differentiation
Regulates: regulates midbrain dopaminergic neuron differentiation
